establishment or maintenance of cell type involved in phenotypic switching
Candida tropicalis MYA-3404, Gene Ontology annotations

A cellular process of the specification, formation or maintenance of an alternative cell type, occurring as part of the process of phenotypic switching. Phenotypic switching begins with changes in cell morphology and altered gene expression patterns and ends when the morphology of a population of cells has reverted back to the default state, accompanied by altered expression patterns.

Identifier: GO:0044663
Parent terms: is a cellular process; part of phenotypic switching
Aspect: biological process
Evidence codes: IEA electronic annotation

Genes annotated directly (1):
- WOR3 (Wor3p): acts upstream of or within, IEA
